Organism: Xenopus laevis
Source: Gene Ontology annotations
Aspect: molecular function
Evidence codes: IEA electronic annotation

Genes annotated directly (1):
- trit1.L: enables, IEA

GO term: tRNA dimethylallyltransferase activity
Catalysis of the reaction: adenosine(37) in tRNA + dimethylallyl diphosphate = N(6)-dimethylallyladenosine(37) in tRNA + diphosphate.
Identifier: GO:0052381
Synonyms: dimethylallyl-diphosphate:tRNA dimethylallyltransferase activity; tRNA N6-adenosine-37 dimethylallyltransferase activity
Parent terms: is a transferase activity, transferring alkyl or aryl (other than methyl) groups; is a catalytic activity, acting on a tRNA
